Organism: Sus scrofa
Source: Gene Ontology annotations
Aspect: molecular function
Evidence codes: IBA biological aspect of ancestor; IEA electronic annotation

Genes annotated directly (6):
- ATF2 (activating transcription factor 2): enables, IEA
- ATF4 (activating transcription factor 4): enables, IEA
- CRTC1 (CREB regulated transcription coactivator 1): enables, IEA; IBA
- CRTC2 (CREB regulated transcription coactivator 2): enables, IEA; IBA
- CRTC3 (CREB regulated transcription coactivator 3): enables, IEA; IBA
- SIK1 (salt inducible kinase 1): enables, IEA

GO term: cAMP response element binding protein binding
Binding to a cAMP response element binding protein (a CREB protein).
Identifier: GO:0008140
Synonyms: 3',5' cAMP response element binding protein binding; 3',5'-cAMP response element binding protein binding; adenosine 3',5'-cyclophosphate response element binding protein binding; CREB binding; cyclic AMP response element binding protein binding
Parent terms: is a DNA-binding transcription factor binding
